A3-KAW
Homo sapiens, Harmonizome dataset Sanger Dependency Map Cancer Cell Line Proteomics

Link: https://cellmodelpassports.sanger.ac.uk/passports/SIDM00495
Set type: cell line
Association: gene-cell line associations by differential expression of genes across cell lines
Measurement: protein expression by mass spectrometry

Higher abundance (97):
SDF2L1, DDI2, STK4, TRIM27, VARS1, AGA, LMAN2, TRADD, HSP90B1, PCYT1A, GLA, SSR1, FHIT, PTPRF, PABPC4, SSR3, UBA5, STAT1, CYP24A1, DNAJB11, LOC105375230, STAM, OPLAH, ISG20, CCS,
PLCG1, HAUS3, RNF213, PPIB, PLCH1, CNDP2, FKBP11, GALK1, P4HB, LONP1, SCO2, MYDGF, PRKRIP1, PABPC3, PRDX4, PDIA2, MGAT1, RNF113A, ASNS, RPL15P19, CHORDC1, MAGEA4, GYG1, ARPP19, MANF,
UROD, PALM3, BST2, GALNS, XXYLT1, SOD1, AAK1, GTF2A2, PSMB10, TRAPPC3, LOC102724603, TXNDC5, CGREF1, TKFC, ATOX1, ALDOC, GOPC, HKDC1, TFRC, MZB1, SSR4, NEU1, PGK1, SRCAP, DCPS,
PADI2, RNY3P9, ACSL1, GALM, PDIA6, IGSF8, FBXL8, LOC101928236, RABL6, TYMP, HSD17B11, SND1, SEPHS2, ALPK3, IGBP1, GTF2A1, PDHA1, MTMR14, PPIE, NIT1, PBXIP1, HSPA5

Lower abundance (100):
AMACR, SHB, SLC39A10, TMPO, RAB13, DEK, CTNND1, PKP2, HMG20A, NPEPL1, TP53BP1, DPCD, NUP93, MSH2, NOP9, MMP27, ALDH7A1, MCU, NCAPG, CHAF1B, PHF14, TMEM68, OGFOD3, UQCC1, SFI1,
ITCH, ACTBL2, THBS1, C19orf25, ARHGEF11, METAP2, BZW1, RAB21, RAD21, NCBP1, CPNE3, KAT8, MRPS21, ECHS1, POLE, ANKRD28, NT5C3B, YES1, SRRM2, CCDC90B, TOR1B, SMC3, GPX4, FLNB, CPSF7,
NDUFV3, OCRL, NUP62, GNB2, SPPL2A, RSF1, PAK1IP1, TOP2A, CDKAL1, HNRNPL, OGDHL, POLD2, BANF1, CRBN, NOTCH1, POLR3K, SCAF4, TAF10, DDX28, NUP98, ENPP1, KRT2, ELMOD2, EPCAM, TIMM22,
HNRNPUL2, KIAA0319L, CHMP3, LMNB2, SNW1, NMI, STRN, UBE4B, ZNF318, PCLO, NAGLU, PABPC1, WDR5, NOA1, AURKB, CDC73, HNRNPM, C20orf204, RALYL, PDS5B, CUL4B, UBE2S, MTFP1, NSA2, GNG12
